Muscle-mast Cell
Homo sapiens, Enrichr library Tabula Sapiens

Set type: marker genes of a cell type
Resource: https://tabula-sapiens-portal.ds.czbiohub.org/

Genes (99):
RPL37A RPL12 RPL35A RPL36 DDIT4 RPL9 MT-ATP6 HSP90AB1 FTH1 RPL19 H3-3B CTSG HSPH1 RPL34 AREG FOS RPS27A RPL8 RPL14 MT-CO3 FTL CCL4 CCL2 RPL39 HSPA1A
RPS13 RPLP2 RPS15 TNFAIP3 MT-ND3 MT-ND1 HSP90AA1 TMSB4X ANXA1 RPL18 EIF1 LMNA CD69 RPL21 RPL6 RPS8 RPL27A UBA52 JUND RPS14 HSPA8 MT-CO1 MT-CO2 DNAJA1 S100A6
RPL5 RPL41 TPT1 RPS4X RPL3 MT-ND2 RPS15A RPS7 RPLP1 RPL28 CREM RPL26 RPS21 MT-CYB RPS3 RPS25 EEF1A1 TSC22D3 RPS29 VIM RPS20 MT-ND4 MT-ND5 RPS23 FOSB
RPL11 UBB RPL30 TPSAB1 S100A4 NFKBIA RPS18 RPS28 SRGN B2M RPL29 RPS24 RPS3A RPL13A RPS11 BIRC3 RPS27 RPL37 RPL7A RGS2 FAU RPL38 PTMA RPL32
